Organism: Homo sapiens
Source: ChEA3 tissue library, ovary
Content: genes co-expressed with the factor in samples of this tissue

Co-expressed genes (300):
ZSWIM4, ANKRD20A11P, PFKL, LCNL1, RIPOR3, SH3TC1, ATN1, DTX2P1, EFEMP2, ADGRL1, RBBP8NL, RFX1, PLEKHF1, CICP14, LAMA5, ADAM8, EMC10, SLC2A6, DNAJC5, MLC1, FSCN2, PALM3, LFNG, RHBDF1, PTGER1,
ANP32CP, PLXNA1, SNX21, SLC12A7, ABHD16B, BRD4, TCHH, ESPN, FGFRL1, NOD2, UTP3, IDUA, XXCOS-LUCA11.5, PRDM16, MC1R, COL6A2, OVOL3, TNFRSF25, DSPP, JAG2, ZSCAN25, COL6A1, INF2, ULK1, LRPAP1,
NCDN, MCF2L, UCK1, ALG12, TMEM175, KCNT1, PLEKHG5, TSPEAR, CC2D1A, ZNF316, IL4I1, AVPR2, CLDN3, PRDM15, SCRN2, GJC2, TNFRSF1A, SLC6A8, LIMS2, CRIPAK, RPTOR, CACNA2D2, LMX1B, MGAT3, ZIC1,
RTEL1-TNFRSF6B, AQP12B, MUC5B, CTD-2105E13.6, SNED1, SBNO2, TNK2, FZD10, SUSD2, CHFR, MOB2, RUNX1, LTC4S, ANAPC5, TMEM86B, SPOPL, TSSK1B, YJU2B, SDK2, LRP3, SLC26A1, PTPRU, CLDN9, CLIP3, DGKQ,
CASZ1, SLC34A3, PRSS22, KRT13, FCGBP, MRI1, FLG, WDR6, PEX10, ELOA3P, P2RY2, INTS1, ABCA2, TIMM29, ZNF568, NCOR2, NTN3, PASK, EXD3, CHST1, UNC5B, ITGB4, LRFN3, ACACB, NACC1,
ADRA2C, LMTK1, ZNF335, RUNX3, AC127070.1, RHCG, FAM43A, DENND4B, GGTLC2, TMC5, ARFRP1, MICALL2, LLGL1, CALML3, TRMT61A, ZNF628, MYO9B, TMEM201, METTL13, SECTM1, ARVCF, OSBPL7, NFIX, SYS1, PVALEF,
MGRN1, NEURL2, DIP2A, MIB2, FOXK1, GPR146, ANO9, TPPP, TSPAN32, KCNQ1, PLCH2, PLXNB3, NOXA1, PCNX3, AKT1, RP11-346C16.2, TMEM79, AMDHD2, CELSR1, GATD3, NXNL1, TPO, SETD1B, CFAP157, DCAF15,
FBLN2, WFS1, H4C14, VWA1, BRF1, CTD-2192J16.24, ABHD17AP4, TRIM46, NECTIN4, PML, WDR24, KLF2P3, LCN8, TTYH3, MIMS3P, WIZ, CYP26C1, HSPA7, TP53TG5, ADORA2A, PIGQ, GTPBP6, KLHL25, NOTCH1, AHDC1,
TSC2, PDZD4, ANO7, ADCY5, HACL2, PKN1, PTPN23, MN1, MINDY1, CEP170B, MAMDC4, EIF3FP1, TMEM88, GPR17, PACS2, DOK7, ABTB1, KCNJ12, RP11-578F21.2, ZBTB46, GAK, PRKCZ, NPEPL1, KRT5, CD276,
SCARF2, ABCD1, FNDC11, TBCD, ANO8, IGSF9B, RILPL1, MYPOP, VPS9D1, RP11-555K2.2, TESK1, H4C16, LRRC71, DGKZ, POFUT2, WNK2, POM121L9P, TCEA2, CIMAP1B, EPS8L1, PWWP2B, GMPPB, DMWD, SPTBN2, IGF2,
OSM, PRICKLE3, PKD1P1, PHRF1, SACK1F, SLC19A1, DDX11, SLC27A1, GET4, OBSCN, SPEG, PPP1R26P1, CH507-9B2.1, GAS1, SIX5, LRRC24, LBX2, VWCE, FNTB, COMP, NPBWR2, MAP1S, MED26, TSLIG3A, DOCK8-AS1,
RASSF10, ZBTB45P2, MZF1, TNFRSF14, RENBP, ZBTB45P1, RBM38, KIF1A, ISLR, SHISAL2A, GPR153, PARP10, MUC4, B4GALT7, PCGF3, MEGF6, BRME1, PRIMA1, TMEM150B, SV2B, DDX12P, HELZ2, DIP2C-AS1, CHPF, ARHGEF17

Transcription factor: ZNF513 (zinc finger protein 513)
